Organism: Homo sapiens
Source: Enrichr library Rare Diseases AutoRIF ARCHS4 Predictions
Set type: genes associated with a disease
Resource: https://amp.pharm.mssm.edu/geneshot/

Genes (200):
OGDH, PI3, LGALS7, ANXA8L1, PACSIN3, SFN, SLC20A2, RAPGEF3, MYORG, LRP11, SERPINB5, WNT9A, GPR143, PKP1, KRT17, KRT14, CDC42BPG, MXRA7, FAT2, ARHGEF5, ADGRF4, ALOXE3, LAD1, KIF13A, KCTD11,
KIAA1217, A2ML1, CEP170B, KLF5, LY6G6C, BAIAP2, ZBTB7C, EPHX1, PLEKHG5, TRPM1, CWH43, TBC1D8, PLA2G4D, KLK5, AQP3, SORT1, CLMN, KRTDAP, SACK1C, SLC7A8, NCCRP1, CLCA2, ZBTB47, SH3RF2, ANKH,
KLK10, KRT6B, CLTB, JUP, SERPINB13, MYH14, NDNF, ARHGEF10L, DMKN, ECHDC2, PATJ, SACK1F, MAP3K6, LDHD, PNLIPRP3, COL8A2, WFDC5, PLA2G4F, TGM1, TNS4, SNTA1, TACC2, PLA2G4E, S100A7, HSD17B2,
ST6GALNAC2, KRT6A, BHLHE41, SPRR2G, COL4A3, MYO5B, TP63, ABCA12, SCNN1A, DUOXA1, KIF1C, SERINC2, FXYD3, PGLYRP3, KRT5, H6PD, LCE2C, EPS8L2, GIPC1, KLK7, PTPN3, CCDC9B, TINAGL1, MLXIPL, ANXA8,
GJB4, TMT1A, FGFBP1, COL4A4, C1orf116, GPR87, CASP14, SPRR2B, SLC4A11, KIAA1671, CA12, ARHGEF4, DUOX1, SACK1B, FYCO1, IRF6, GPX3, PPARD, MLANA, PDE4DIP, TMBIM1, NECTIN1, HR, TTC39A, TYR,
PLCH2, PKP3, CAST, OGDHL, MAOB, DSC2, KRT16P3, FGF10, TMEM114, GRHL3, PGLYRP4, SYNPO, PPARGC1A, CA3, IL36G, GJB2, TOM1L2, MITF, TMEM63B, KRT16, NR1D1, RAB25, PER3, CTC-518B2.8, TEF,
SPRR1A, PTGDS, IVL, LCNL1, S100A7A, ARHGEF37, MYO1D, DSC1, MGARP, ZNF750, SBSN, PPL, PPP1R13L, COL17A1, ASPRV1, IFFO2, SERPINB12, DSC3, PLCD3, CALML5, CDH3, IL36RN, SACK1G, SPRR2E, PERP,
GJB5, KANK1, DSG3, QPCT, ALDH2, ALS2CL, TRIM29, TYRP1, DSP, MYOC, CPAMD8, SPRR1B, ALOX12B, RIPK4, KRT6C, COBL, SDC1, LYPD3, CDSN, CLIP1, HSPB8, NFE2L1, DUSP3, CERS3, PTPRM

Gene list: Deafness autosomal recessive 51
